# PMC9279158-41588 2022 1100 MOESM3 ESM.xlsx-Supplementary Table 2-HALLMARK KRAS SIGNALING DN

Organism: Homo sapiens
Source: Enrichr library Rummagene signatures
Set type: gene sets mined from supplementary tables of open-access papers
Resource: https://rummagene.com/

Labelled down (49):
MX1, UPK3B, COPZ2, BMPR1B, INSL5, ENTPD7, SERPINB2, TENT5C, GPR3, MYOT, NTF3, TGM1, PAX4, KLK7, CACNA1F, CLPS, DLK2, IDUA, CPEB3, KCNE2, SPRR3, EDN2, SLC6A14, GP2, MFSD6,
RGS11, HTR1D, IGFBP2, SHOX2, NR4A2, TFF2, P2RX6, RIBC2, CAPN9, SIDT1, C5, CDH16, KRT13, SPTBN2, EGF, MX2, ZC2HC1C, CPB1, SLC16A7, ALOX12B, PRODH, CLDN8, SLC25A23, GPRC5C

Study: PMC9279158
